Organism: Homo sapiens
Source: Enrichr library Azimuth 2023
Set type: marker genes of a cell type
Resource: https://azimuth.hubmapconsortium.org/

Genes (9):
FBLN5, HBA1, CXCL13, HBG1, HBG2, COL1A1, TLX1, STC2, VCAM1

Gene list: Fetal Development-L2-Spleen-STC2 TLX1 Positive Cells
